# retinol O-fatty-acyltransferase activity

Organism: Macaca mulatta
Source: Gene Ontology annotations
Aspect: molecular function
Evidence codes: IBA biological aspect of ancestor; IEA electronic annotation

Catalysis of the reaction: acyl-CoA + retinol = CoA + retinyl ester.

Genes annotated directly (3):
- AWAT2 (acyl-CoA wax alcohol acyltransferase 2): enables, IBA; IEA
- DGAT1 (diacylglycerol O-acyltransferase 1): enables, IEA
- DGAT2 (diacylglycerol O-acyltransferase 2): enables, IEA

Identifier: GO:0050252
Parent terms: is a acyltransferase activity, transferring groups other than amino-acyl groups
